# sensitive to amiloride

Organism: Schizosaccharomyces pombe
Source: PomBase single-locus phenotype annotations

A phenotype observed in the vegetative growth phase of the life cycle in which cells show increased sensitivity to amiloride. Cells stop growing (and may die) at a concentration of amiloride that allows wild type cells to grow.

Genes whose perturbation gives this phenotype (1):
- pkd2 (plasma membrane TRP-like calcium ion channel Pkd2): pkd2+ (wild_type, Knockdown, cell growth assay) PMID:15537393

Identifier: FYPO:0008114
Parent terms: is a increased sensitivity to chemical during vegetative growth
